# regulation of type I interferon production

Organism: Xenopus tropicalis
Source: Gene Ontology annotations
Aspect: biological process
Evidence codes: IEA electronic annotation

Any process that modulates the frequency, rate, or extent of interferon type I production. Type I interferons include the interferon-alpha, beta, delta, episilon, zeta, kappa, tau, and omega gene families.

Genes annotated directly (1):
- traf3 (TNF receptor associated factor 3): acts upstream of or within, IEA

Further genes annotated to more specific terms (9):
cgas, gpatch3, hspd1, ikbke, LOC101733659, mavs, sting1, tbk1, tlr3

Identifier: GO:0032479
Synonyms: regulation of type I IFN production
Parent terms: is a regulation of cytokine production
Regulates: regulates type I interferon production
Child terms with annotated genes: negative regulation of type I interferon production (1); positive regulation of type I interferon production (8); regulation of interferon-alpha production (2); regulation of interferon-beta production (4)
